Organism: Homo sapiens
Source: ChEA3, ARCHS4 co-expression library
Content: the 300 genes whose expression follows the factor's most closely across public RNA-seq samples

Co-expressed genes (300):
SKOR2 FOXF2 ZIC5 FOXB2 STAU1 SOX12 IL17RD FOXG1 GSG1L DLK1 CDH2 FZD3 GLI3 SAPCD2P1 SALL2 ZFHX3 TMSB15A CXXC4 FEZF2 ZIC3 FBXL19 SOX1 NOVA2 CBX2 ZIC4
SOX21 SOX2 SDK2 HMX1 FEZF1 RCOR2 CRB2 POU3F3 IGF2BP1 BOC RANGAP1 MACROH2A2 NIPSNAP1 SMO COL4A6 SALL1 CENPV FBRSL1 CDC25A HMGB3 RCN2 HIC2 LMNB2 PRDM16 ACVR2B
EFS ZNF219 ZNF282 FBN3 RPS15AP38 HNRNPA1 PELP1 ZNF618 FZD8 KIF26A DMRTA1 SOX11 SKIDA1 ZFHX4 PLEKHG4B ZIC2 FAM171A2 LHX2 SOX3 DPYSL5 POLRMT POU3F2 ZIC1 BTBD17 CECR2
TSPAN18 SHROOM3 HDAC2 KDM5B MAZ LRRN1 STUM GLI2 MDK GREB1L MYBBP1A OTX2 HIP1 SPRY1 CBX5 MAGED4B CHD7 DPYSL4 PHF6 KCNT2 SEMA6A MYH10 ENAH GOLGA2P7 PHF21B
SMARCA4 TET1 TUBB LEMD1 MEX3A VANGL2 PTPRS TEAD2 COL26A1 CSRP2 MBD3 FNBP1L VAX1 MEX3D ZNF532 IGF2BP2 ZNF738 EFNB1 EXTL3 CCNJ PRTG LLGL1 SIX5 CDON SALL3
ZNF521 FIGN MFAP2 NREP CACHD1 H3-3A MARCKSL1 YWHAE LIN28B RBM12B GDF11 TSPAN11 ZNF608 MAGED4 ADGRL2 KLHL23 NINL PCDH19 CNTNAP2 ZNF48 ARVCF PCDHB2 ST6GALNAC5 TIA1 RPL13
EPHA4 SALL4 CTNNBIP1 LOC102724560 CBX1 HES5 HES4 RPL17P25 PLCH1 NAT14 EFNB2 NES PTPRG DLX6 TUBA1A CNTFR TUBB2B PRRC2B ZNF260 TBC1D10B MPDZ ADAMTS7 ZNF768 KIF7 IGDCC3
WNK3 RACK1 LIN28A FGFBP3 SCRIB OTX1 ANXA11 ZNF423 ABI2 AFDN RNF187 SFRP2 TLE4 DAB1 TLE1 DCX SMARCC1 ST8SIA2 CTXN1 PFN2 PATZ1 OBSL1 BMPR1A TELO2 IGDCC4
ARID3B BCL9 PI4KAP2 KLHDC8A TRIM24 FZD2 CACNG7 GAS1 LAMA1 AP3D1 NFATC4 SMOC1 ASAP3 CCDC8 MYEF2 DLX2 DDAH2 GJC1 DHX37 ZNF43 TCF12 SLC16A2 PNMA6B ZNF503 AUTS2
NXN PLP2 ISYNA1 DBN1 ID4 RGMA ILF3 PTMS TSPAN6 NUDT10 NLGN2 TTC3 SOX4 CDH4 COL4A5 TRIM71 SLC35F1 RBBP4 ZNF316 MBNL1 CA14 SCUBE1 TUBB3 MAGI1 SBK1
ILDR2 TCF3 CCNB1IP1 RPL36AP39 ADH5 CKB PHIP NASP H2AZ2 HMGCR CCDC74A GPC2 TCF7L1 PLEKHA8 GULP1 ADGRL1 RPL36AP43 TRIM28 TENM3 RPL17 IGF2BP3 RSPO1 TEX101 CRACD ETV1
STMN1 HMGCS1 FGFR1 HSBP1 PAX6 JAM3 STAT6 TAGLN2 RPS15AP11 DPYSL3 ZMYM3 FZD7 DRD4 MPPED2 HNRNPA0 B2M IGKV1OR-3 KLRG2 UBE2E3 PRR36 GAREM2 TICRR KIAA1549 CYP2C61P UNC119B

Transcription factor: SP8 (Sp8 transcription factor)
